NR1H4 (Homo sapiens): relations recorded in curated interaction databases

NR1H4 interacts with ARID5B (IntAct) [PMID 21532585]; CARM1 (BioGRID) [PMID 15471871]; CASP8 (BioGRID/HPRD) [PMID 11733517]; CCL1 (IntAct) [PMID 33179750]; CCL3L1 (IntAct) [PMID 33179750]; CCL3L3 (IntAct) [PMID 33179750]; CXCL3 (IntAct) [PMID 33179750]; EP300 (BioGRID) [PMID 19883617]; ESR1 (IntAct/BioGRID/HPRD) [PMID 17333335, 25675114]; FGF19 (IntAct) [PMID 22561792, 24321096]; GAPDH (BIND/BioGRID/HPRD) [PMID 15604093]; GPS2 (BioGRID) [PMID 17895379]; GRB2 (IntAct) [PMID 17474147]; GRIN1 (BioGRID) [PMID 19556342]; H3C1 (BioGRID) [PMID 15471871]; H3C10 (BioGRID) [PMID 15471871]; H3C11 (BioGRID) [PMID 15471871]; H3C12 (BioGRID) [PMID 15471871]; H3C2 (BioGRID) [PMID 15471871]; H3C3 (BioGRID) [PMID 15471871]; H3C4 (BioGRID) [PMID 15471871]; H3C6 (BioGRID) [PMID 15471871]; H3C7 (BioGRID) [PMID 15471871]; H3C8 (BioGRID) [PMID 15471871]; HDAC6 (BioGRID) [PMID 23703321].
NR1H4 interacts with IFNA10 (IntAct) [PMID 33179750]; IFNA16 (IntAct) [PMID 33179750]; IFNA17 (IntAct) [PMID 33179750]; IFNA7 (IntAct) [PMID 33179750]; IFNA8 (IntAct) [PMID 33179750]; IL17A (IntAct) [PMID 33179750]; IL17F (IntAct) [PMID 33179750]; IL20 (IntAct) [PMID 33179750]; IL25 (IntAct) [PMID 33179750]; IL31 (IntAct) [PMID 33179750]; MLXIPL (BioGRID) [PMID 34461288]; NCOA1 (IntAct/DIP/BioGRID/HPRD) [PMID 11136553, 14684751, 14698205, 18391212, 20338915]; NCOA6 (BioGRID) [PMID 21330447]; NCOR1 (BioGRID) [PMID 18978041]; NCOR2 (BioGRID/HPRD) [PMID 16219912]; PAGR1 (BioGRID) [PMID 19556342]; PHF2 (IntAct) [PMID 21532585]; PPARGC1A (BioGRID/HPRD) [PMID 14729567]; PRKDC (IntAct/BioGRID) [PMID 19833092]; PRMT1 (BioGRID) [PMID 15911693]; PSMD14 (BioGRID) [PMID 30745168]; RELA (IntAct) [PMID 21499302]; RRM2 (BioGRID) [PMID 22632967]; RXRA (BIND/BioGRID/HPRD) [PMID 7760852, 14592980, 19883617]; RXRB (IntAct/BioGRID) [PMID 26871637, 28514442, 32296183, 33961781].
NR1H4 interacts with RXRG (BIND/IntAct/BioGRID/HPRD) [PMID 15604093, 32296183]; SETD7 (IntAct) [PMID 22345554]; SIRT1 (BioGRID) [PMID 19883617]; SMARCD1 (IntAct/BioGRID) [PMID 12917342]; SMARCD3 (BioGRID/HPRD) [PMID 14701856]; SREBF2 (IntAct) [PMID 24321096]; SUMO1 (BioGRID) [PMID 23546875]; XRCC5 (IntAct/BioGRID) [PMID 19833092]; XRCC6 (IntAct/BioGRID) [PMID 19833092].